Therapeutic Target Database, clinical trial target

Drugs by highest clinical status
Phase 2: HDV-interferon (modulator)
Phase 1: Z-100 (modulator)
Discontinued in Phase 3: Bropirimine (modulator)
Terminated: Omniferon (modulator)

Synonyms: Interferon receptor
Target: Interferon receptor (IFNR)
